GO term: RS domain binding
Species: Mus musculus
Database: Gene Ontology annotations
Description: Binding to an RS domain of a protein; RS domains are usually highly phosphorylated and characterized by the presence of arginine (R)/serine (S) dipeptides. The RS domain promotes protein-protein interactions and directs subcellular localization and, in certain situations, nucleocytoplasmic shuttling of individual SR proteins. They also play a role in splicing.
Identifier: GO:0050733
Parent terms: is a protein domain specific binding
Aspect: molecular function
Evidence codes: IPI physical interaction

Genes annotated directly (6):
- Luc7l (Luc7-like): enables, IPI with Rsrc1 (has input Rsrc1) PMID:15798186
- Rbm39 (RNA binding motif protein 39): enables, IPI with Rsrc1 PMID:15798186
- Son (Son DNA binding protein): enables, IPI with Rsrc1 (has input Rsrc1) PMID:15798186
- Srsf1 (serine and arginine-rich splicing factor 1): enables, IPI with Rsrc1 (has input Rsrc1) PMID:15798186
- Srsf5 (serine and arginine-rich splicing factor 5): enables, IPI with Rsrc1 (has input Rsrc1) PMID:15798186
- U2af1 (U2 small nuclear ribonucleoprotein auxiliary factor (U2AF) 1): enables, IPI with Rsrc1 (has input Rsrc1) PMID:15798186
